# transaminase activity

Organism: Homo sapiens
Source: Harmonizome dataset GO Molecular Function Annotations 2025
Set type: molecular function
Association: gene-molecular function associations from curated gene annotations
Measurement: association by literature curation

Catalysis of the transfer of an amino group to an acceptor, usually a 2-oxo acid. (Gene Ontology, GO_0008483)

Genes (17):
AADAT ABAT ACCS ACCSL AGXT AGXT2 BCAT1 BCAT2 CISD1 GOLT1A GOT1L1 GOT2 KYAT1 KYAT3 MGAT4A OAT PSAT1

Link: http://amigo.geneontology.org/amigo/term/GO:0008483
